Organism: Canis lupus familiaris
Source: Gene Ontology annotations
Aspect: biological process
Evidence codes: IBA biological aspect of ancestor; IEA electronic annotation; ISS sequence or structural similarity

Genes annotated directly (2):
- LEP (leptin): involved in, IEA; ISS
- KLRB1 (killer cell lectin like receptor B1): involved in, IBA; IEA

Further genes annotated to more specific terms (21):
- A0A8I3PNS2
- A0A8I3PXC6
- ARRB2 (arrestin beta 2)
- CADM1 (cell adhesion molecule 1)
- CRTAM (cytotoxic and regulatory T cell molecule)
- HAVCR2 (hepatitis A virus cellular receptor 2)
- IL12A (interleukin 12A)
- IL12B (interleukin 12B)
- IL21 (interleukin 21)
- INPP5D (inositol polyphosphate-5-phosphatase D)
- KLRD1 (killer cell lectin like receptor D1)
- KLRK1 (killer cell lectin like receptor K1)
- LAMP1 (lysosomal associated membrane protein 1)
- LOC100683252 (C-type lectin domain family 9 member A-like)
- LOC119866326 (NKG2-A/NKG2-B type II integral membrane protein-like)
- NCR3 (natural cytotoxicity triggering receptor 3)
- NECTIN2 (nectin cell adhesion molecule 2)
- PVR (PVR cell adhesion molecule)
- RASGRP1 (RAS guanyl releasing protein 1)
- TGFB1 (transforming growth factor beta 1)
- TIGIT (T cell immunoreceptor with Ig and ITIM domains)

GO term: regulation of natural killer cell mediated cytotoxicity
Any process that modulates the frequency, rate, or extent of natural killer cell mediated cytotoxicity.
Identifier: GO:0042269
Synonyms: regulation of natural killer cell mediated cell death; regulation of natural killer cell mediated cell killing; regulation of NK cell mediated cell death; regulation of NK cell mediated cell killing
Parent terms: is a regulation of leukocyte mediated cytotoxicity; is a regulation of natural killer cell mediated immunity
Regulates: regulates natural killer cell mediated cytotoxicity
Child terms with annotated genes: regulation of natural killer cell mediated cytotoxicity directed against tumor cell target (7); regulation of natural killer cell degranulation (1); negative regulation of natural killer cell mediated cytotoxicity (7); positive regulation of natural killer cell mediated cytotoxicity (16)
